# negative regulation of protein kinase activity (GO:0006469)

Organism: Danio rerio
Source: FishEnrichr library GO Biological Process 2018
Set type: genes annotated to a Gene Ontology biological process

Genes (17):
akt1s1, camk2n1a, camk2n2b, cav1, inpp5ka, inpp5kb, prex1, prex2, prkrip1, rtraf, sh3bp5a, sh3bp5b, sh3bp5la, sh3bp5lb, si:ch211-215c18, si:dkeyp-69c1, thy1
